# chemokine activity (GO:0008009)

Organism: Danio rerio
Source: FishEnrichr library GO Molecular Function 2018
Set type: genes annotated to a Gene Ontology molecular function

Genes (29):
ccl25a, ccl20a, ccl34b, cxcl19, ccl19b, ccl36, cxcl20, ccl25b, cxcl8b, ccl35, ccl19a, cxcl12b, cxcl18b, LOC101883994, cxcl8a, ccl39.6, ccl32a, LOC100002392, ccl20b, cxcl32b, xcl32a, LOC100334604, cxcl11.7, cxl34b, ccl38,
ccl38a, ccl44, LOC101884623, LOC567656
